Organism: Homo sapiens
Source: miEAA, miRPathDB GO Biological process mature

microRNAs (1):
hsa-miR-3177-3p

microRNA set: G protein-coupled receptor signaling pathway coupled to cyclic nucleotide second messenger
